GO term: vacuole fusion
Species: Candida albicans SC5314
Database: Gene Ontology annotations
Description: Merging of two or more vacuoles, or of vacuoles and vesicles within a cell to form a single larger vacuole.
Identifier: GO:0097576
Parent terms: is a vacuole organization; is a organelle fusion
Child terms with annotated genes: vacuole fusion, non-autophagic (6)
Aspect: biological process
Evidence codes: IBA biological aspect of ancestor; IMP mutant phenotype

Genes annotated directly (4):
- SAC1 (phosphatidylinositol-3-phosphatase): acts upstream of or within, IMP PMID:32245626
- VAM6: acts upstream of or within, IMP PMID:38755250 | involved in, IBA
- VPS41 (Vps41p): acts upstream of or within, IMP PMID:38755250
- YPT72 (Rab family GTPase): acts upstream of or within, IMP PMID:38755250

Further genes annotated to more specific terms (5):
- CAALFM_C402340WA (uncharacterized protein)
- VPS1 (dynamin-like GTPase)
- VPS16 (tethering complex subunit)
- VRP1 (Vrp1p)
- YPT31 (Rab family GTPase)
